GSK269962A
Homo sapiens, DSigDB

Evidence: kinase inhibitor profiling, MRC panel

Targets (6):
- GSK3B (glycogen synthase kinase 3 beta): 15.0% of control activity at 1.00uM
- PKN2 (protein kinase N2): 9.0% of control activity at 1.00uM
- PRKCZ (protein kinase C zeta): 12.0% of control activity at 1.00uM
- ROCK2 (Rho associated coiled-coil containing protein kinase 2): 7.0% of control activity at 0.10uM; 2.0% of control activity at 1.00uM
- RPS6KA1 (ribosomal protein S6 kinase A1): 7.0% of control activity at 1.00uM
- RPS6KA5 (ribosomal protein S6 kinase A5): 11.0% of control activity at 0.10uM; 3.0% of control activity at 1.00uM
